# mitotic spindle assembly

Organism: Homo sapiens
Source: Gene Ontology annotations
Aspect: biological process
Evidence codes: IBA biological aspect of ancestor; IDA direct assay; IEA electronic annotation; IMP mutant phenotype; ISS sequence or structural similarity; NAS non-traceable author statement

Mitotic bipolar spindle assembly begins with spindle microtubule nucleation from the separated spindle pole body, includes spindle elongation during prometaphase, and is complete when all kinetochores are stably attached the spindle, and the spindle assembly checkpoint is satisfied.

Genes annotated directly (43):
- AAAS (aladin WD repeat nucleoporin): involved in, IMP PMID:26246606; IBA
- ABRAXAS1 (abraxas 1, BRCA1 A complex subunit): involved in, IBA
- ABRAXAS2 (abraxas 2, BRISC complex subunit): involved in, IMP PMID:26195665; IBA
- ARHGEF10 (Rho guanine nucleotide exchange factor 10): involved in, IMP PMID:19635168; IBA
- AURKB (aurora kinase B): involved in, NAS PMID:17956729
- BCCIP (BRCA2 and CDKN1A interacting protein): involved in, IMP PMID:28394342
- BIRC5 (baculoviral IAP repeat containing 5): involved in, NAS PMID:17956729
- CCDC61 (coiled-coil domain containing 61): involved in, IDA PMID:30354798
- CCDC66 (coiled-coil domain containing 66): involved in, IMP PMID:35849559
- CDCA8 (cell division cycle associated 8): involved in, NAS PMID:17956729
- CEP192 (centrosomal protein 192): involved in, IMP PMID:17980596; IBA
- CHEK2 (checkpoint kinase 2): involved in, IMP PMID:20364141
- CLASP1 (cytoplasmic linker associated protein 1): involved in, IBA; ISS PMID:23727231
- CLASP2 (cytoplasmic linker associated protein 2): involved in, IBA
- FLNA (filamin A): acts upstream of or within, IDA PMID:18548008
- GOLGA2 (golgin A2): involved in, IDA PMID:26165940; IBA
- INCENP (inner centromere protein): involved in, NAS PMID:17956729
- KANSL1 (KAT8 regulatory NSL complex subunit 1): involved in, IMP PMID:26243146
- KANSL3 (KAT8 regulatory NSL complex subunit 3): involved in, IMP PMID:26243146
- KIF11 (kinesin family member 11): involved in, IMP PMID:15843429; IDA PMID:19001501; IBA
- KIF15 (kinesin family member 15): involved in, ISS
- KIF2A (kinesin family member 2A): involved in, IMP PMID:15843429
- KIF3B (kinesin family member 3B): involved in, IMP PMID:19635168
- KIFC1 (kinesin family member C1): involved in, IMP PMID:15843429; IBA
- KPNB1 (karyopherin subunit beta 1): involved in, IMP PMID:23783028
- LSM14A (LSM14A mRNA processing body assembly factor): involved in, IMP PMID:26339800
- MAP9 (microtubule associated protein 9): involved in, IDA PMID:16049101; IBA
- MISP (mitotic spindle positioning): involved in, IMP PMID:23574715
- MZT1 (mitotic spindle organizing protein 1): involved in, IBA
- PIBF1 (progesterone immunomodulatory binding factor 1): involved in, IMP PMID:21224392
- PRICKLE1 (prickle planar cell polarity protein 1): involved in, IEA
- RAB11A (RAB11A, member RAS oncogene family): involved in, IMP PMID:24561039
- RANGRF (RAN guanine nucleotide release factor): involved in, IMP PMID:29040603
- RHOA (ras homolog family member A): involved in, IMP PMID:19635168
- SMC1A (structural maintenance of chromosomes 1A): involved in, IMP (happens during response to ATP) PMID:11590136
- SMC3 (structural maintenance of chromosomes 3): involved in, IMP (happens during response to ATP) PMID:11590136
- SPICE1 (spindle and centriole associated protein 1): involved in, IMP PMID:20736305; IEA; IBA
- STAG1 (STAG1 cohesin complex component): involved in, IMP (happens during response to ATP) PMID:11590136
- STAG2 (STAG2 cohesin complex component): involved in, IMP (happens during response to ATP) PMID:11590136
- TPX2 (TPX2 microtubule nucleation factor): involved in, IDA PMID:26165940; IDA PMID:37728657; IBA; IEA
- UHRF1 (ubiquitin like with PHD and ring finger domains 1): involved in, IDA PMID:37728657
- WRAP73 (WD repeat containing, antisense to TP73): involved in, IMP PMID:26545777; IBA
- ZNF207 (zinc finger protein 207): involved in, IDA PMID:26388440; IBA; IEA

Shown not to apply (1):
- OFD1 (OFD1 centriole and centriolar satellite protein): involved in, ISS

Complexes and other annotated entities (1):
- Chromosomal passenger complex, AURKB variant: involved in, NAS PMID:17956729

Further genes annotated to more specific terms (7):
- AURKC (aurora kinase C)
- KIF23 (kinesin family member 23)
- KIF4A (kinesin family member 4A)
- KIF4B (kinesin family member 4B)
- MAP10 (microtubule associated protein 10)
- PRC1 (protein regulator of cytokinesis 1)
- RACGAP1 (Rac GTPase activating protein 1)

Identifier: GO:0090307
Synonyms: spindle assembly involved in mitosis
Parent terms: is a mitotic spindle organization; is a spindle assembly; part of mitotic sister chromatid segregation
Child terms with annotated genes: mitotic spindle midzone assembly (11)
